# mitochondrial large ribosomal subunit binding

Organism: Bos taurus
Source: Gene Ontology annotations
Aspect: molecular function
Evidence codes: IEA electronic annotation; ISS sequence or structural similarity

Binding to a mitochondrial large ribosomal subunit.

Genes annotated directly (3):
- MALSU1 (mitochondrial assembly of ribosomal large subunit 1): enables, IEA
- MPV17L2 (MPV17 mitochondrial inner membrane protein like 2): enables, IEA
- NDUFAB1 (NADH:ubiquinone oxidoreductase subunit AB1): enables, IEA; ISS

Identifier: GO:0140978
Synonyms: mitochondrial ribosomal large subunit binding
Parent terms: is a ribosomal large subunit binding; is a mitochondrial ribosome binding
